Banzi virus: curated Gene Ontology annotations
Source: UniProt-GOA
Evidence codes: ISS sequence or structural similarity

extracellular region (cellular component, GO:0005576)
- C8XPA8 (Genome polyprotein): located in, ISS

host cell cytoplasm (cellular component, GO:0030430)
- C8XPA8: located in, ISS

host cell endoplasmic reticulum membrane (cellular component, GO:0044167)
- C8XPA8: located in, ISS

host cell nucleus (cellular component, GO:0042025)
- C8XPA8: located in, ISS

virion membrane (cellular component, GO:0055036)
- C8XPA8: located in, ISS
